KLK6
Homo sapiens, miEAA, NPInter mature

microRNAs (29):
hsa-miR-1290, hsa-miR-1293, hsa-miR-1299, hsa-miR-194-3p, hsa-miR-2355-5p, hsa-miR-296-3p, hsa-miR-302c-3p, hsa-miR-3127-5p, hsa-miR-3150a-3p, hsa-miR-3154, hsa-miR-3175, hsa-miR-3190-5p, hsa-miR-3202, hsa-miR-4270, hsa-miR-493-3p, hsa-miR-555, hsa-miR-575, hsa-miR-597-5p, hsa-miR-601, hsa-miR-608, hsa-miR-630, hsa-miR-639, hsa-miR-650, hsa-miR-665, hsa-miR-711,
hsa-miR-921, hsa-miR-92a-1-5p, hsa-miR-92a-2-5p, hsa-miR-98-5p
